Organism: Mus musculus
Source: Mouse Genome Informatics, Mammalian Phenotype annotations of single-gene genotypes

Genes whose perturbation gives this phenotype (28):
- Adipoq (adiponectin, C1Q and collagen domain containing): Adipoq<tm1Ish>/Adipoq<tm1Ish> PMID:12860835
- Ahcy (S-adenosylhomocysteine hydrolase): Ahcy<em1Cya>/Ahcy<+> PMID:30773021
- Apoe (apolipoprotein E): Apoe<tm1Unc>/Apoe<tm1Unc> PMID:30773021
- Cav1 (caveolin 1, caveolae protein): Cav1<tm1Mls>/Cav1<tm1Mls> PMID:11457855
- Cbs (cystathionine beta-synthase): Cbs<tm1Unc>/Cbs<+> PMID:10993757
- Chrm5 (cholinergic receptor, muscarinic 5): Chrm5<tm1Jwe>/Chrm5<tm1Jwe> PMID:11707605
- Ddah1 (dimethylarginine dimethylaminohydrolase 1): Ddah1<tm1Pval>/Ddah1<+> PMID:17273169
- Ece1 (endothelin converting enzyme 1): Ece1<tm1Reh>/Ece1<tm1Reh> PMID:9449665
- Esr1 (estrogen receptor 1 (alpha)): Esr1<tm1.1Ics>/Esr1<tm1.1Ics> PMID:24371309; Esr1<tm1.1Mma>/Esr1<tm1.1Mma> PMID:24371309
- Gata5 (GATA binding protein 5): Gata5<tm1.2Nemr>/Gata5<tm1.2Nemr> PMID:26617239
- Gucy1a1 (guanylate cyclase 1, soluble, alpha 1): Gucy1a1<tm1.1Dko>/Gucy1a1<tm1.1Dko> PMID:16614755
- Gucy1b1 (guanylate cyclase 1, soluble, beta 1): Gucy1b1<tm1.1Frb>/Gucy1b1<tm1.1Frb> PMID:17452643
- Ido1 (indoleamine 2,3-dioxygenase 1): Ido1<tm1.1Mkks>/Ido1<tm1.1Mkks> PMID:25602015
- Kcnj2 (potassium inwardly-rectifying channel, subfamily J, member 2): Kcnj2<tm1Swz>/Kcnj2<tm1Swz> PMID:10904001
- Lmna (lamin A): Lmna<tm1.1Bliu>/Lmna<tm1.1Bliu> PMID:32128409; Lmna<tm1.1Bliu>/Lmna<+> PMID:32128409
- Nos3 (nitric oxide synthase 3, endothelial cell): Nos3<tm1Plh>/Nos3<tm1Plh> PMID:9201025; Nos3<tm1Unc>/Nos3<tm1Unc> PMID:10435012
- Nox1 (NADPH oxidase 1): Nox1<tm1Cyn>/Y PMID:16246966
- Npr1 (natriuretic peptide receptor 1): Npr1<tm1Gar>/Npr1<tm1Gar> PMID:9287305
- P2rx4 (purinergic receptor P2X, ligand-gated ion channel 4): P2rx4<tm1Ando>/P2rx4<tm1Ando> PMID:16327800
- Pecam1 (platelet/endothelial cell adhesion molecule 1): Pecam1<Gt(OST16303)Lex>/Pecam1<Gt(OST16303)Lex> PMID:15890968
- Poldip2 (polymerase (DNA-directed), delta interacting protein 2): Poldip2<Gt(IST12080D9)Tigm>/Poldip2<+> PMID:23825363
- Ptger2 (prostaglandin E receptor 2 (subtype EP2)): Ptger2<tm1Brey>/Ptger2<tm1Brey> PMID:9930871; Ptger2<tm1Brey>/Ptger2<tm1Brey> PMID:12167591
- Rora (RAR-related orphan receptor alpha): Rora<sg>/Rora<sg> PMID:11964376
- Smyd3 (SET and MYND domain containing 3): Smyd3<em1Yzzh>/Smyd3<em1Yzzh> PMID:32779886
- Spp1 (secreted phosphoprotein 1): Spp1<tm1Blh>/Spp1<tm1Blh> PMID:12714436
- Trpv4 (transient receptor potential cation channel, subfamily V, member 4): Trpv4<tm1Rck>/Trpv4<tm1Rck> PMID:17786199
- Vim (vimentin): Vim<tm1Cba>/Vim<tm1Cba> PMID:9294120
- Zfp36 (zinc finger protein 36): Zfp36<tm1Pjb>/Zfp36<tm1Pjb> PMID:24727475

Further genes annotated to more specific terms (50):
Gpsm1, Pomt1, Crim1, Eng, Ptgdr, Dhfr, Robo4, Smtnl1, Apex1, Rgs2, S100a1, Cth, Prkg1, Ednrb, Awat2, Abcc9, Ier3, Psen1, Ptprm, Plod3, Chrd, Klk1, Appl1, Or51e1, Asl,
Ccl2, Kcnn4, P2ry6, Crk, Smad6, Ramp1, Slc4a7, Irs1, Irs2, Ptger3, Tulp4, Bcar1, Bmal1, Timp3, Chrm3, Rpgr, Esr2, Mrgprd, Acvrl1, Pdc, Ptk2b, Agxt2, Shc1, Kcnj8, Trpc4

Phenotype: abnormal vasodilation
anomaly in the physiological widening of the lumen of the blood vessels by relaxing the underlying vascular smooth muscle
Identifier: MP:0001613
Synonyms: abnormal vascular endothelium-dependent relaxation; abnormal vascular relaxation; abnormal vascular smooth muscle dilation; abnormal vasodilatation; abnormal vasorelaxation
Parent terms: is a abnormal vascular smooth muscle physiology
Child terms with annotated genes: telangiectasia (6); increased vasodilation (22); decreased vasodilation (29)
